# regulation of natural killer cell differentiation

Organism: Rattus norvegicus
Source: Gene Ontology annotations
Aspect: biological process
Evidence codes: IEA electronic annotation; ISO sequence orthology

Any process that modulates the frequency, rate or extent of natural killer cell differentiation.

Genes annotated directly (3):
- Lgals5 (galectin 5): involved in, ISO
- Prdm1 (PR/SET domain 1): involved in, IEA; ISO
- Zfp683 (zinc finger protein 683): involved in, IEA; ISO

Further genes annotated to more specific terms (16):
Axl, Flt3lg, Gas6, Il15, Il15ra, Il21, LOC134485743, Pglyrp1, Pglyrp2, Pglyrp3, Pglyrp4, Rasgrp1, Stat5a, Stat5b, Tox, Zbtb1

Identifier: GO:0032823
Synonyms: regulation of NK cell differentiation
Parent terms: is a regulation of natural killer cell activation; is a regulation of lymphocyte differentiation
Regulates: regulates natural killer cell differentiation
Child terms with annotated genes: negative regulation of natural killer cell differentiation (5); positive regulation of natural killer cell differentiation (11)
